Organism: Caenorhabditis elegans
Source: WormBase development annotations

Genes expressed at this stage: WBPaper00040986 (85):
C50F7.5, tbx-35, lin-11, ceh-41, tps-2, dhhc-10, ama-1, moe-3, die-1, ceh-36, R144.3, fkh-4, lin-26, mnm-2, nhr-69, zip-8, hlh-16, B0310.2, dsl-1, T22C8.3, sma-9, nfyb-1, nhr-25, cep-1, dpy-31,
ceh-21, sup-37, elt-6, glp-1, pal-1, vab-7, hlh-1, mir-57, unc-130, dpl-1, ceh-6, myrf-2, ges-1, ceh-32, cnd-1, gadr-1, mep-1, hlh-3, nhr-79, pbrm-1, pgp-3, pros-1, nhr-68, tbx-11, elt-1,
pax-3, mab-5, egl-27, swsn-7, attf-4, pha-4, lsy-27, nhr-23, eor-1, nhr-2, madf-10, saeg-2, tbx-8, tbx-9, F21D5.9, rad-54.L2, eef-1A.1, nhr-171, lin-32, nhr-49, egl-5, rbm-26, C25D7.10, hnd-1, ceh-16,
nhr-67, lin-39, alr-1, sdz-28, sdz-38, F16B12.6, hlh-26, tlp-1, ceh-43, cdc-5L

Life stage: 252 min post first-cleavage Ce
The time period encompassing the 252nd minute post first cleavage at 20 Centigrade with respect to Sulston's lineage tree.
Identifier: WBls:0000363
Parent terms: is a occurrent; is a C. elegans life stage occurring during gastrulation; part of gastrulating embryo Ce
